Compound: BDBM50444059
Species: Homo sapiens
Database: Probes & Drugs

Targets (5):
- AXL (AXL receptor tyrosine kinase): biochemical pActivity 5.0
- FLT3 (fms related receptor tyrosine kinase 3): biochemical pActivity 6.14
- GAS6 (growth arrest specific 6): biochemical pActivity 5.31
- MERTK (MER proto-oncogene, tyrosine kinase): biochemical pActivity 5.95
- TYRO3 (TYRO3 protein tyrosine kinase): biochemical pActivity 5.0
